Phenotype: Abnormal seventh cranial physiology
Species: Homo sapiens
Database: Human Phenotype Ontology gene annotations
Description: Abnormality of the seventh cranial nerve sometimes also referred to as the facial nerve.
Identifier: HP:0010827
Synonyms: Abnormality of the facial nerve
Parent terms: is a Abnormal cranial nerve physiology
Child terms with annotated genes: Facial palsy (185)

Genes with this phenotype in their diseases (1):
- TFG (trafficking from ER to golgi regulator): Hereditary motor and sensory neuropathy, Okinawa type (ORPHA:90117, occasional)

Further genes annotated to more specific terms (185):
ABCA1, ACTA1, ADA2, ADCY6, ADGRG1, ADNP, AKT1, ALG14, ALG2, AMER1, ANKH, ANO5, ANTXR1, ASAH1, BAG3, BAP1, BCL11A, BICRA, BIN1, BMS1, BTNL2, CAPN3, CFL2, CHCHD10, CHD7,
CHKB, CHRNA1, CHRNB1, CHRND, CHRNE, CLCN7, CNTNAP1, COL12A1, COL13A1, COL6A1, COL6A2, COLQ, CRLF1, CRPPA, CRYAB, CTNNB1, DES, DLL4, DMPK, DNAJB6, DNM2, DPAGT1, EBF3, EYA1, FKRP,
FKTN, FRG1, GAN, GFPT1, GJA1, GJC2, GLE1, GMPPB, GNE, GSN, HK1, HLA-DRB1, HOXB1, ITGB4, ITPR1, ITPR3, JPH1, KBTBD13, KIF1B, KLHL40, KLHL41, KMT2D, KY, LAMA2, LAMB2,
LARGE1, LMOD3, LRP12, LRP4, LRP5, MEGF10, MGME1, MPZ, MTM1, MTMR14, MTMR2, MTRFR, MUSK, MYH7, MYL2, MYMK, MYMX, MYPN, NEB, NEFL, NF2, NOD2, NOTCH3, OSTM1, PABPN1,
PDGFB, PEX1, PEX10, PEX11B, PEX12, PEX13, PEX14, PEX16, PEX19, PEX2, PEX26, PEX3, PEX5, PEX6, PI4KA, PIK3CA, PLEC, PLXND1, POLG, POLG2, POMT1, POMT2, PTDSS1, PTRH2, PUF60,
REL, REV3L, RRM1, RRM2B, RYR1, SALL4, SCO2, SELENON, SEMA3E, SGCD, SH3TC2, SHMT2, SIX1, SIX5, SLC12A6, SLC19A3, SLC25A4, SLC39A14, SLC52A2, SLC52A3, SLC5A7, SMARCB1, SMARCE1, SMCHD1, SMO,
SNX10, SOST, SPEG, SPTBN4, SQSTM1, SRPX2, STAG2, SUCLA2, SUFU, SUPT16H, SYNE1, TCIRG1, TERT, TFAP2A, TGFB1, TK2, TOP3A, TOR1A, TPM2, TPM3, TRAF7, TRIM32, TRPV4, TTN, TUBB3,
TUBB6, TWNK, UBA1, UBA2, UBE2T, VCP, XPO1, XRCC2, YME1L1, ZC4H2
